Organism: Mus musculus
Source: miEAA, miRTarBase mature

microRNAs (11):
mmu-miR-15a-5p, mmu-miR-17-5p, mmu-miR-297a-5p, mmu-miR-297b-5p, mmu-miR-297c-5p, mmu-miR-342-3p, mmu-miR-377-3p, mmu-miR-380-3p, mmu-miR-452-3p, mmu-miR-511-3p, mmu-miR-5123

microRNA set: Lcorl
